Gene list: axonal neuropathy
Species: Homo sapiens
Database: Harmonizome dataset DISEASES Text-mining Gene-Disease Association Evidence Scores
Set type: disease
Association: gene-disease associations from automated text-mining of biomedical literature
Measurement: association by text-mining

Genes (130):
- TDP1 (tyrosyl-DNA phosphodiesterase 1)
- MPZ (myelin protein zero)
- MFN2 (mitofusin 2)
- GDAP1 (ganglioside induced differentiation associated protein 1)
- C19orf12 (chromosome 19 open reading frame 12)
- PMP22 (peripheral myelin protein 22)
- GJB1 (gap junction protein beta 1)
- TRPV4 (transient receptor potential cation channel subfamily V member 4)
- NEFL (neurofilament light chain)
- MAG (myelin associated glycoprotein)
- SETX (senataxin)
- TRIM2 (tripartite motif containing 2)
- TOP1 (DNA topoisomerase I)
- DARS2 (aspartyl-tRNA synthetase 2, mitochondrial)
- MTRFR (mitochondrial translation release factor in rescue)
- PLEKHG4 (pleckstrin homology and RhoGEF domain containing G4)
- HINT1 (histidine triad nucleotide binding protein 1)
- DDHD2 (DDHD domain containing 2)
- SPG21 (SPG21 abhydrolase domain containing, maspardin)
- TWNK (twinkle mtDNA helicase)
- DDHD1 (DDHD domain containing 1)
- LMNA (lamin A/C)
- SBF2 (SET binding factor 2)
- ATCAY (ATCAY kinesin light chain interacting caytaxin)
- MTMR2 (myotubularin related protein 2)
- GAN (gigaxonin)
- APTX (aprataxin)
- HSPB1 (heat shock protein family B (small) member 1)
- KIF5A (kinesin family member 5A)
- ATL1 (atlastin GTPase 1)
- DARS1 (aspartyl-tRNA synthetase 1)
- POLG (DNA polymerase gamma, catalytic subunit)
- SACS (sacsin molecular chaperone)
- ZFYVE26 (zinc finger FYVE-type containing 26)
- EGR2 (early growth response 2)
- SLC8A3 (solute carrier family 8 member A3)
- COX20 (cytochrome c oxidase assembly factor COX20)
- CST7 (cystatin F)
- HMGA2 (high mobility group AT-hook 2)
- PKP4 (plakophilin 4)
- KIF1B (kinesin family member 1B)
- FA2H (fatty acid 2-hydroxylase)
- AP5Z1 (adaptor related protein complex 5 subunit zeta 1)
- VPS13A (vacuolar protein sorting 13 homolog A)
- SPTLC1 (serine palmitoyltransferase long chain base subunit 1)
- PRX (periaxin)
- GARS1 (glycyl-tRNA synthetase 1)
- TMEM126A (transmembrane protein 126A)
- LITAF (lipopolysaccharide induced TNF factor)
- MED25 (mediator complex subunit 25)
- DHH (desert hedgehog signaling molecule)
- NDRG1 (N-myc downstream regulated 1)
- KEL (Kell metallo-endopeptidase (Kell blood group))
- GLDN (gliomedin)
- ARHGEF10 (Rho guanine nucleotide exchange factor 10)
- ARVCF (ARVCF delta catenin family member)
- ATXN3 (ataxin 3)
- KCNH6 (potassium voltage-gated channel subfamily H member 6)
- DNM2 (dynamin 2)
- HSPB8 (heat shock protein family B (small) member 8)
- HGS (hepatocyte growth factor-regulated tyrosine kinase substrate)
- PDYN (prodynorphin)
- HMBS (hydroxymethylbilane synthase)
- PNPLA6 (patatin like domain 6, lysophospholipase)
- BIN1 (bridging integrator 1)
- AMPH (amphiphysin)
- BDP1 (BDP1 general transcription factor IIIB subunit)
- NPTX2 (neuronal pentraxin 2)
- PLEKHG5 (pleckstrin homology and RhoGEF domain containing G5)
- VRK1 (VRK serine/threonine kinase 1)
- HADHA (hydroxyacyl-CoA dehydrogenase trifunctional multienzyme complex subunit alpha)
- NFASC (neurofascin)
- FXN (frataxin)
- MT-ATP8 (mitochondrially encoded ATP synthase 8)
- NEFH (neurofilament heavy chain)
- ATM (ATM serine/threonine kinase)
- SLC12A6 (solute carrier family 12 member 6)
- CAMP (cathelicidin antimicrobial peptide)
- LSR (lipolysis stimulated lipoprotein receptor)
- SOX10 (SRY-box transcription factor 10)
- LIG1 (DNA ligase 1)
- TTR (transthyretin)
- SPG11 (SPG11 vesicle trafficking associated, spatacsin)
- LRSAM1 (leucine rich repeat and sterile alpha motif containing 1)
- CD1B (CD1b molecule)
- GPHN (gephyrin)
- PRPS1 (phosphoribosyl pyrophosphate synthetase 1)
- GALC (galactosylceramidase)
- PRKN (parkin RBR E3 ubiquitin protein ligase)
- AARS1 (alanyl-tRNA synthetase 1)
- SCN9A (sodium voltage-gated channel alpha subunit 9)
- EMD (emerin)
- CHPF (chondroitin polymerizing factor)
- SURF1 (SURF1 cytochrome c oxidase assembly factor)
- BAG3 (BAG cochaperone 3)
- TSG101 (tumor susceptibility 101)
- GPC3 (glypican 3)
- ATP13A2 (ATPase cation transporting 13A2)
- NF2 (NF2, moesin-ezrin-radixin like (MERLIN) tumor suppressor)
- NRCAM (neuronal cell adhesion molecule)
- OMG (oligodendrocyte myelin glycoprotein)
- CD4 (CD4 molecule)
- BBOX1 (gamma-butyrobetaine hydroxylase 1)
- LIG4 (DNA ligase 4)
- SMN1 (survival of motor neuron 1, telomeric)
- GBE1 (1,4-alpha-glucan branching enzyme 1)
- TTPA (alpha tocopherol transfer protein)
- AGPAT2 (1-acylglycerol-3-phosphate O-acyltransferase 2)
- TFG (trafficking from ER to golgi regulator)
- SMN2 (survival of motor neuron 2, centromeric)
- AAAS (aladin WD repeat nucleoporin)
- IFT122 (intraflagellar transport 122)
- TNF (tumor necrosis factor)
- TNFRSF21 (TNF receptor superfamily member 21)
- SULT2B1 (sulfotransferase family 2B member 1)
- LIG3 (DNA ligase 3)
- NAIP (NLR family apoptosis inhibitory protein)
- TCN2 (transcobalamin 2)
- UBE2S (ubiquitin conjugating enzyme E2 S)
- MRC1 (mannose receptor C-type 1)
- HLA-DPB1 (major histocompatibility complex, class II, DP beta 1)
- LBR (lamin B receptor)
- RUNX1T1 (RUNX1 partner transcriptional co-repressor 1)
- TPI1 (triosephosphate isomerase 1)
- CD79A (CD79a molecule)
- TKT (transketolase)
- MTM1 (myotubularin 1)
- RAC2 (Rac family small GTPase 2)
- PARK7 (Parkinsonism associated deglycase)
- UBE2K (ubiquitin conjugating enzyme E2 K)
